# Cardiac pacemaker/device in situ

Organism: Homo sapiens
Source: Enrichr library PheWeb 2019
Set type: genes mapped to variants associated with a trait
Resource: http://pheweb.sph.umich.edu/

Genes (26):
- ALG13 (ALG13 UDP-N-acetylglucosaminyltransferase subunit)
- C10orf90 (chromosome 10 open reading frame 90)
- CATSPER4 (cation channel sperm associated 4)
- CDH13 (cadherin 13)
- CDH20 (cadherin 20)
- CPXM2 (carboxypeptidase X, M14 family member 2)
- DPYD (dihydropyrimidine dehydrogenase)
- ERMN (ermin)
- EYS (EGF-like photoreceptor maintenance factor)
- FAT3 (FAT atypical cadherin 3)
- GALNT5 (polypeptide N-acetylgalactosaminyltransferase 5)
- HLA-G (major histocompatibility complex, class I, G)
- MICAL2 (microtubule associated monooxygenase, calponin and LIM domain containing 2)
- NHSL1 (NHS like 1)
- NR3C2 (nuclear receptor subfamily 3 group C member 2)
- PANX1 (pannexin 1)
- PLD1 (phospholipase D1)
- PLPPR5 (phospholipid phosphatase related 5)
- QKI (QKI, KH domain containing RNA binding)
- RP11-444E17.6
- RP11-67H2.1
- SLC22A15 (solute carrier family 22 member 15)
- SPPL2A (signal peptide peptidase like 2A)
- TMEM151B (transmembrane protein 151B)
- TRERF1 (transcriptional regulating factor 1)
- USP6NL (USP6 N-terminal like)
